# Increased Total Body Fat Amount MP:0010024

Organism: Mus musculus
Source: Enrichr library MGI Mammalian Phenotype Level 4 2024
Set type: genes associated with a phenotype
Resource: http://www.informatics.jax.org/

Genes (353):
a, Abhd8, Ace2, Adam32, Adamts16, Adcy3, Adipoq, Adora2a, Adrb3, Adrm1, Agbl1, Agpat4, Alg13, Alg8, Alg9, Alms1, Anapc7, Angptl6, Ank2, Ankrd10, Ap1g1, Apmap, Arhgap21, Arl10, Arnt2,
Aspm, Atl2, Atp6v0b, AU040320, Baz2b, Bbs1, Bbs2, Bbs4, Bbs5, Bckdhb, Becn1, Bglap, Bicral, Borcs6, Brd2, C14ORF39, Camk1d, Camsap3, Cartpt, Cbx4, Ccar2, Ccdc80, Ccdc93, Ccl25, Cdc27,
Cdipt, Ceacam1, Cebpz, Cep19, Cep250, Ces5a, Chrnb2, Clpp, Cmpk2, Cnot4, CNTNAP5, Coq2, Cpe, Cpt1c, Crh, Csf2, Ctf1, Cyb561, Cyp17a1, Cyp19a1, Ddit3, Depdc5, Dguok, Dkc1, Dlk1,
Dmd, Dmp1, Dmxl2, Dnai2, Dnase1l2, Dnd1, Dnmt3a, Dpp8, Dpt, Drd3, Duoxa2, E2f3, Ech1, Eif4g1, Elmod2, Elovl5, Emc3, Emc8, Enox1, Eomes, Epas1, Epx, Esr1, Esr2, F2,
Trf, F7, Fadd, Fam81b, Fancl, Fbf1, Fcrl2, Ffar4, Fgf10, Fgf21, Fitm1, Flnb, Fndc3a, Fos, Fshr, Fst, Fto, Fut4, Fyttd1, Fzd3, G2e3, Gabrg3, Gas7, Gdf15, Gemin4,
Gfi1b, Ghr, Ghrh, Ghrhr, Gimap6, Gmds, Gmps, Gnas, Gnaz, Gng13, Gpr15, Gpr26, Greb1l, Grik4, Grm3, Gstm1, Gsto1, Gtf2a1, Gucy2c, Gzf1, Hdgfl3, Herc1, Hkdc1, Hmgn1, Hrh3,
Hsf5, Htr2b, Ik, Il1r1, Il31ra, Inpp5a, Iqsec3, Irag1, Irak2, Irs2, Kash5, Kbtbd8, Kcnab2, Kcnn1, Kdg4, KIAA0825, Kiss1r, Klhdc2, Klk10, Kmt2b, Krt75, Kti12, LCE1A, Lefty1, Lep,
Lepr, Letmd1, Lgals3, Lmod3, Lrrk1, Ly6g5b, Lztfl1, Mamld1, Mars2, Mc3r, Mc4r, Mcu, Med25, Mettl26, Micu1, Minar2, Mindy2, Mir129-2, Mllt3, Mmaa, Mmp20, Mocos, Mpv17l2, Mpzl2, Mrps22,
Msi2, Mtmr1, Mtor, Myh1, Myl2, Myo15a, Nans, Nbea, Ncbp3, Ncoa3, Ndufa10, Neil1, Neurod2, Nexmif, Nhlh2, Npy1r, Npy5r, Npy6r, Nsd3, Nucks1, Oprm1, Osbpl11, P3h1, Padi3, Pals2,
Pam, pc, Pde8a, Pdia6, Pdss2, Penk, Pfdn5, Pgbd5, Pigf, Phkb, Pias2, Pigz, Pkn1, Pak1, Plac9, Pomc, Ppard, Pparg, Ppargc1a, Ppm1l, Ppp1r3a, Ppp2r5c, Prc1, Prdm14, Preb, Prkab2,
Prl3d1, Prob1, Prox1, Prpf31, Ptgr1, Pth1r, Ptp4a2, Pttg1ip, Pxk, Pyy, Qrsl1, Rab28, Rabl2, Ralgapa1, Rbm45, Rbpms2, Rec8, Rgs4, Ric8a, Rln3, Rras2, Rsbn1, Rsu1, Selenok, Sema4d,
Shh, Sim1, Sirt3, Slc20a2, Slc25a15, Slc25a21, Slc30a7, Slc37a1, Slc40a1, Smc6, Snrpn, Spart, Spn, Sst, Stag3, Stau2, Sun1, Swt1, Syce2, Syk, Tacr3, Taf5, Tceal1, Tcf20, Tead1,
Tekt1, Telo2, Tfeb, Tgfbr2, Thoc1, Thra, THUMPD3-AS1, Tle4, Tlr5, Tm9sf1, Tmco6, Tmem108, Tmem129, Tmem132a, Tmem161b, Tmem163, Topors, Tox2, Trappc10, Trappc9, Trim10, Trim35, Trip13, Trpa1, Tspan13,
Tspan9, Ttc39c, Tub, Tulp3, Txnip, Ubb, Ube2j1, Ube3a, Ube3c, Ube4a, Uhrf2, Upb1, Usp38, Vps25, Ylpm1, Ypel4, Ythdc2, Zbtb48, Zcchc2, Zeb1, Zfp202, Zfp462, Zfp593, Zfp629, Zfp746,
Zfp92, Zmym2
